# PMC9627671-EMBJ-41-e110393-s010.xlsx-SIRT6-pull-down-name In FIG5A

Organism: Homo sapiens
Source: Enrichr library Rummagene signatures
Set type: gene sets mined from supplementary tables of open-access papers
Resource: https://rummagene.com/

Labelled down (13):
HSPA2, FRG1, TAF15, NOL10, LMNA, ASPM, MED14, CEBPB, NOL6, SKA2, PHRF1, PHF6, NUMA1

Study: PMC9627671
